Transcription factor: GRF6 (AT2G06200) (part 1 of 2)
Species: Arabidopsis thaliana
Database: AGRIS AtRegNet

DAP-seq targets, PMID 27203113 (5289):
PYL10, AT1G63770, AT4G32440, BET9, FZR2, AT1G32250, AT5G55660, AT2G05642, SAC3A, AT1G19110, PKS1, AT4G16105, AT2G40260, AT4G39865, AT5G07950, CPK18, PEX11E, NCRK, AT1G17130, AT5G57100, CTC1, AT5G06670, DWA2, AT1G73885, AT1G15290,
LPA3, EXO70H1, BRCA1, CLE16, YSL7, AT1G15120, OTP80, AT3G24640, AT1G58390, AT1G12250, LBD14, OFP14, AT2G31460, Tic20-II, AT2G19160, AT5G38610, AT2G25270, AT1G22490, TIC110, AT1G75740, AT5G18525, HCF152, PFS2, AT1G67365, AT3G60965,
AT2G28130, SYN4, AT3G45560, AT5G35631, AT3G43520, AT1G60913, AT4G09750, AT5G32471, AT3G22560, MPS1, AT1G01660, AT4G13710, AT1G11655, CDF2, LpxB, AT2G39518, AT5G41980, AT5G14495, TPR8, FACT, AT5G05960, CESA4, AT5G25580, AT3G60960, AT3G51120,
AT3G48195, SCC3, FAD8, AT4G05500, XDH1, AT2G46040, MIRO1, AT2G32050, ROC7, PKR2, AT5G24240, AT5G04780, AT5G27970, AT1G77610, PP2-B11, AT1G62480, AT1G31772, LOX5, AT5G05795, HEMA2, VTE1, AT5G18180, AT1G07270, NAC050, AT1G68650,
AT2G23390, AT3G60320, AT1G26650, AT1G77010, AT3G24570, DRH1, AT3G48770, WRKY50, AT1G49952, AT5G25990, TAF13, ABO1, AT5G54950, GAUT7, AT4G29100, RPN1B, AT2G22530, AT1G50140, AT2G30700, AT1G13448, CCD8, AGL19, AT2G38450, AT5G06420, PI-4KBETA2,
SPPA, ERF71, AT3G51075, ZW18, AT2G40800, AT1G24159, AT1G55700, SETH6, AT3G25410, AT2G41930, TSA1, KEA5, AT5G04210, bHLH121, ARF18, AT3G53680, PSBP-2, AT5G24340, BLH4, AT3G60450, AT2G01023, AT3G16990, AT2G25350, PA2, AT1G49990,
AT1G02180, AT4G26620, AT4G08101, AT1G27930, AT5G64450, AL7, ECIP1, AT5G12340, NFXL1, VIM5, AT1G59570, DOF2, AT1G52343, CRK13, AT3G50400, UBP17, CKL2, AT2G25730, AT1G64563, AT1G08315, LUL2, AT2G28780, AT3G32455, XTH11, AT1G59850,
AT5G62570, PRL1, ENODL15, AT2G14940, AT3G55020, GT13, AT4G24860, AT2G34510, AT1G50330, AT3G54750, MIR157a, AT1G35340, AT2G40480, PEPC1, AT3G13030, NCED6, AT4G25707, MAC5B, AT4G07770, AT5G24350, MEE29, ELF5, ECT11, AT1G50659, RAB28,
PMSR2, SYP112, AT3G55960, GLTP1, PGSIP7, AT1G51560, bZIP2, AT4G13580, AT5G53360, AT1G30930, AT2G31862, SHN3, MYB92, AT1G67950, AT3G46350, CUL2, AGP21, SAUL1, AT1G75880, AT2G41440, AT4G14240, MBD7, AT5G51520, AT2G06780, AT2G27720,
AT1G03400, AT5G38050, AT1G58235, RCI2B, AT2G47500, U2.6, AT3G53250, DPB2, BAM3, AT5G65960, AT4G28180, AT5G33175, NDA1, AT2G01160, AT1G22860, CID10, SHOC1, EMB3003, EDA24, AT2G31240, AT5G14150, PHR1, AT1G05770, AT1G08050, SNF7.1,
RWA4, AT1G51040, ALDH22A1, AT5G27730, AGL6, AT3G43220, AT5G01470, AT1G08985, AT4G17280, AT4G20450, AT5G18970, AT1G64470, VHP2;2, EBF1, LCBK1, AT4G23610, AT5G47700, DCL3, CUL4, AT5G51130, AUL1, AT4G13180, HEMA3, FRS10, EDA1,
AT1G63010, GSTU10, AT3G21470, AT1G61200, AT1G74840, AT1G16225, AT1G22403, PEX19-1, AT4G25180, AT3G45660, TOM2A, AT3G17270, TPD1, AT4G19090, AT5G53570, AT3G19515, AT1G80620, ULP1B, MYB34, TBL9, AT3G15380, NAC019, ATXR6, AT1G10300, AT5G44820,
AT4G18460, AT4G24430, NACA5, AT5G57040, AT5G55125, WRKY19, AT1G17300, AT1G30455, AT3G43610, AT3G56570, AT1G77220, LOL2, AT4G29990, AT5G23610, PKS2, AT5G47570, CAX3, AT2G24370, GRF8, SPY, AT3G63460, AT5G46910, AT3G10840, PGK, AT4G21650,
DAR7, AT3G61690, ckl5, AT3G02120, AT3G59040, COI1, AT3G19880, AT5G16640, ATMIN7, AT1G73230, EMB2788, DGD2, AT3G07540, AT3G23900, AT5G19315, PIP, BR6OX1, UBC20, PSK3, AT5G14440, AT1G60900, SIGC, AT4G13210, AT3G63540, AT1G20030,
AT2G27340, BAG6, AT2G40765, emb1220, AT5G06400, AT5G15390, Tudor2, AT4G32160, HO3, AT2G19200, AT1G48080, AT1G31550, AT2G14288, AT2G13590, PA200, TNO1, AT5G64541, SWEETIE, AT2G03770, AT2G38240, AT5G51840, AT2G47960, AT3G16800, NDP1, AT5G38830,
TPPI, CNX2, AT2G28320, AT5G56160, AT5G52670, AT1G22100, NAPRT2, AT5G25570, PPa5, RTFL12, RANGAP2, LCD1, SPL4, CRT3, ALB3, AT1G69572, AT4G17100, AT5G38230, AT1G68552, GIS, AT1G05970, AT2G44200, AT2G41950, PBS1, RIP3,
AT5G41960, BBD1, SMU1, AT5G62030, AT4G17390, AT2G47850, AT1G64010, AT1G73110, AT3G59650, SAB, GSTL2, ALDH10A9, AT1G61850, AT4G09630, CAT2, AT1G23070, AT2G21080, AT5G40100, AT3G20155, AT4G08540, AT2G25355, HSP81-2, ROS4, AT3G57810, AT2G18969,
AT1G10160, ATG12A, AT3G13180, AT2G48030, PRXR1, CCR1, AT3G63380, AT5G28260, AT5G57123, AT3G19663, MOS1, AT2G41830, AT2G42100, ALDH2B4, AT3G13700, AT4G03565, AGL94, AT5G27120, AT4G38370, ATMS1, TFL2, BEH2, SFH12, ADPG1, AT2G33370,
AT4G17080, SPT42, ATM2, AT2G37290, AT4G17780, AT3G17570, SNL1, AT3G48810, AT5G58575, AT2G41090, emb2742, AT5G48690, PRMT11, AT1G24350, AT3G15740, AT5G57150, DCP1, AT1G29650, AT2G41780, NAC007, AT1G33050, AT1G61330, AT2G44700, CYCP1;1, AT2G32870,
AT4G20310, SDG38, AT3G47110, FBA6, SOBIR1, XLG1, PUM12, WDR55, NADP-ME1, AT1G09800, AT2G43850, AT5G38500, AT5G58720, ESP4, PLDGAMMA1, AT1G01830, ARF1, HPT1, AT3G10820, AT2G45820, AT1G68030, HGL1, AT1G04880, MPK19, ETFQO,
AT5G30406, AT2G29220, AT4G33700, MENG, AT5G35606, AT3G56680, CYP79A3P, ARC3, AT4G11970, AT3G54070, MPK11, ERA1, AT2G05171, SAD2, RKP, MUG1, AT5G63941, AT3G56410, AT1G11670, AT4G17650, AT4G30030, AT1G55535, AT4G10650, PLDEPSILON, PSEUDOSRKA,
AT5G01250, AT5G03330, AT1G05640, AT5G03430, AT3G43715, NUA, CLE45, AAE2, AT2G46890, TRM14, AT2G16810, AT1G06830, AT1G69350, AT4G16670, AT3G11830, AT2G38905, AT5G27900, SRS, AT1G11940, AT1G30470, DAYSLEEPER, AT4G16660, HCF101, AT5G66310, AT5G06440,
AT5G18350, GRV2, AT1G19830, AT2G34040, PLDBETA1, AT4G12760, AT1G29490, GUS2, AT3G62907, AT3G18050, AT1G21610, AT5G28935, FRS1, TRE1, AT4G01460, ATX1, AT5G17370, AT4G22580, AT4G26380, UGT76E2, PKp3, AT3G06630, CW9, AT5G46040, AT2G21980,
AT2G19440, AT5G46460, AT5G41720, AT1G65750, TGA3, AT1G55340, AT5G19920, AT5G35336, CW14, AT1G58265, AT5G66270, AT1G05270, AT2G36026, RHF2A, AT4G39680, GSTF2, MBD3, AT3G04200, AT5G64110, AT1G71828, SS4, AT2G32450, AKR2B, AT1G76330, AT4G19045,
AT4G31080, HEME2, RAD51B, FUS9, AT1G62310, AT2G38070, AT5G10990, PUR7, AHL18, AT1G49032, AT1G55820, AT1G18770, APTX, AT2G26610, AT1G06720, HMGB6, AT1G23330, MEF8, AT1G52790, RDR6, AT5G66600, RANGAP1, AFP3, AT4G35410, FAB1C,
TFIIS, PLP6, MAPKKK7, AT3G53235, AT2G02570, ATRPAC42, AAP4, AT3G10300, AT3G19120, AT1G29020, AT3G23550, NHX3, ERF12, MAC5C, MFDX2, AT1G15410, BAC2, HAL3A, EDA10, ACA8, AT4G31450, AT3G53668, YAB2, ARP4, OBF5,
AT3G47180, SDG40, AT2G11240, AT3G62560, AT4G00905, ckl3, AT4G15475, AT1G42440, CIPK18, AT1G60230, AT5G35170, AT3G17340, RLK, AtHB23, AT2G40580, MYB3R-5, AT3G42920, AT4G10150, AT2G28360, QUL2, AT5G37072, AT3G15410, AT5G11900, AT4G08790, AT5G42950,
AT3G14320, VHA-A2, SGS3, AT3G14140, AT2G31820, AT5G28000, BT2, KU80, AT3G50590, PAA1, HAM2, AT1G65150, AT3G49720, AT5G09840, AT3G59350, DRL1, APRL7, IQD7, DCL1, TIC, AT3G08670, SAUR21, AT5G18840, AT1G51440, RAP2.4,
AT2G16940, TBL27, AT4G36791, AT3G28490, AT3G27120, AT1G27170, CSP41A, SCD1, EDE1, AT1G68580, AT5G04010, XIF, AT2G40640, AT4G04940, AT5G33330, AT2G17010, RMA3, AT1G29420, AT5G33355, AT3G15800, CPA, AT5G57120, AT5G48940, EXO70A1, AT1G78995,
AT3G17365, AT3G18291, LD, AT1G14570, TRM24, AT5G10290, AT5G13410, GSTU19, AT5G19130, AT5G01732, AT1G16560, AT1G77570, AT4G28240, EMP1, PHT3;1, HAE, AT2G29810, AT5G08760, SPT1, COL1, AT5G53440, AT5G45190, AT3G09360, AT2G40960, AT1G63850,
AT4G16360, DIN4, NRPC1, AT5G48605, AT3G32050, AT4G32960, MIR166f, PSRP2, WAVE2, HCEF1, AT1G21695, NHX5, RNEE/G, FAR1, AT4G23090, AT5G51770, COP1, AT5G27043, GSH2, AT-IE, PARP2, ORP1D, AT1G24480, KLCR1, SDG29,
AT5G48775, emb1974, AT1G06149, AT1G16520, AT3G48880, HOS15, AT3G27540, AT3G05755, Mfl1, MDAR1, AT1G10865, AT4G24630, GOS11, ASG2, AT2G05730, AT3G63340, AT1G61460, AT2G29210, AT4G27640, AT1G77910, AT5G57270, AT4G32630, AT5G25520, SBT3.5, SCP2,
AT5G59000, AT1G73560, AT2G24300, ZYP1b, AT4G38120, AT4G10080, AT4G32020, AT3G60980, AT2G07360, AIL7, AT5G03460, CXE5, AT4G23515, MYB1, AT5G35780, AT4G10320, IWS1, BRX-LIKE3, IKU2, AT4G38215, AT5G56790, BON2, UBP23, BPC6, AT5G66980,
AT4G36090, AT2G03667, YLMG1-2, RBK2, HB16, ERD7, AT5G53230, AT3G12620, bZIP75, MYB3R-3, AT4G30780, EXPA14, AT2G25605, MAPKKK13, HCAR, PP2-A11, AT5G23110, AT3G05675, AtS40-3, AT5G60280, TEJ, AT1G67050, AT5G52790, AT3G01472, AT4G38890,
AT4G35500, AT3G26890, AT4G29790, AT2G28510, AT1G77170, AT2G30505, AT1G77020, AT3G42792, AT1G20400, AT4G13965, AT5G49900, PIS2, AT5G52190, NET2B, AT5G27220, AT1G20970, AT1G77620, MYB110, AT3G16850, RIP2, AT5G24690, SLT1, AT5G05840, SULTR3;5, TIP3;1,
AT4G24290, AT1G05920, AT1G09680, AT2G37240, MIR865, AT5G22480, MYB122, AT5G46620, MEKK1, CRK11, AT3G02860, TT16, AT5G09630, AT1G64260, AT5G22875, AT4G01930, AT2G24400, PROPEP6, CM2, ATL5, MES4, NGA4, AT4G32700, AT3G43340, MIR831,
THO5, IAA10, AT5G23413, AT1G33350, AT1G72840, AT3G24110, LEJ2, AT5G33410, UGT75B1, LRR XI-23, OFP2, GATA15, AT3G06340, AT5G22730, AT2G25760, AT1G16830, AT5G03905, AT4G31196, SS3, AGL93, NGA3, AT1G30290, AT1G59910, AT1G54920, AT3G46720,
AT3G08530, AT1G79770, ATR, AT4G09012, VRN1, AT1G14310, AT1G53410, AT3G48440, AT4G11400, SRF3, SPL7, VPS41, ITPK1, AT1G56230, AT5G20310, HEC1, SEX1, AT3G33118, KNAT2, AT4G36430, AT1G32172, AT1G71420, LAP6, NAC014, AT1G37035,
AT1G44790, AT4G28030, AT5G48350, EMB3012, TOR1, AT3G33058, AT5G61200, TBL7, AT1G43610, AT5G62950, AT4G10700, AT3G18230, IP5PII, AT5G27760, AT4G35731, AT1G17277, PTAC17, SBH2, AT1G23200, AT1G77280, RLP4, AT1G21730, FEZ, AT2G02440, AT3G58830,
AtRZ-1c, AUG5, scpl46, MES10, ASP3, AT2G04925, AT5G65620, RH1, EXO84B, AT1G22520, AT3G46750, AT5G46610, SEOR1, TUB8, AT1G61490, AT3G12915, TPPC, AT3G17130, AT2G29600, RAB1C, AT1G72100, AT5G63440, LCR49, AT5G37450, AT4G33870,
AT1G74370, AT2G42520, AT5G47480, AT2G19910, ZIP5, AT3G07290, AT5G46680, KAPP, DNF, AT5G26848, SRS6, AT1G33890, CEL3, AT5G56590, AT1G70100, PAH2, AT1G58060, AT1G13880, TAF12, PRA1.B6, AT2G36280, AT5G23155, AT1G03230, AT5G11490, AT4G28460,
AT1G79510, AT1G23530, COBL10, AT3G18870, AIRP2, AT5G27400, WES1, CRK10, PIA1, AT2G14910, IYO, AMT1;2, AT2G01990, AT5G26190, Phox3, MAT3, AT1G78882, AT4G35710, TBL5, ABCC11, AT1G54280, AT5G17280, AT5G54630, AT2G06910, AT5G24370,
CHR24, GulLO2, HAT1, AT5G49610, AT3G50640, ATS9, LARP6c, AT2G32040, AT2G35420, SYP131, AT5G14840, AT2G46000, EMB25, AT5G52280, BARD1, VPS35A, MIR827, AT1G70550, BRM, AT5G44562, AT5G12470, NPH4, EIF4E, SGR4, AT1G20470,
TRX z, AT1G74330, AT5G04680, AT1G18170, CYS2, AT2G22930, AT3G03790, AT3G26370, AT1G17680, AT5G04250, TOC159, AT1G36070, CDF1, ANL2, AT2G33420, AT1G03743, VIP4, SEX4, AT3G41979, AT5G03990, AT5G50220, AT5G18710, WRKY32, GOX3, AT5G01940,
DDL, AT2G17140, AT4G15820, PCR1, DGS1, RAD50, AT5G24710, AT3G21900, AT1G32810, EXO70C2, AT5G46450, AT3G13940, AT5G03545, PMT5, AT1G04140, AT1G80290, AT1G63750, KEA1, CSLD1, AT1G64560, AT1G42960, AT5G49960, AT3G54190, ATPI4K ALPHA, AT5G07810,
AT5G13830, AT2G16930, AT4G17210, UBP1, AGD8, AT4G35380, AT4G36180, AT1G68710, RUS5, AT2G06880, AT1G28390, AT3G59110, CSN5B, AT2G14200, AT5G43950, AT5G09720, AT5G49470, AT5G37473, AT2G24696, AT5G10830, AT5G52690, AT3G20640, AOC4, PAD3, EMB3142,
SYTB, AT1G66480, GATA26, AT4G29440, AT1G28070, AT3G52870, AT5G14590, PLP9, AT1G35220, AT4G14096, AT3G62010, PHYE, AT3G30867, PAB5, AT2G28200, AT1G42470, SKB1, AT1G63280, AT1G04230, ATSMC2, AT1G21670, AT2G04940, AT3G56140, AT3G15220, AT1G16230,
AT3G54740, OWL1, AT1G03280, MCD1, AT2G38410, AT1G10790, UPF3, SYCO ARATH, OPT7, CESA1, GRF5, AT1G36185, AT4G19620, AT3G51280, AT4G21880, AT1G32763, BKI1, AT5G25330, AT1G56350, AT1G55100, SEC5B, AT5G24200, GSL12, AT5G11500, AT4G29000,
AT3G13230, TPR7, EMB1135, SYP123, AT4G37250, CYP98A9, HB-1, ABCC6, SNX1, APC2, AT3G24120, AT1G15640, AT1G71870, AT5G54940, PKT3, AT1G28090, NRPA1, UVH1, AT5G15790, CHX10, AAP3, AT5G59270, AT1G44760, AT5G47380, SR45a,
GK-1, NF-YB7, AAO2, AT1G44382, AT1G17340, NLM1, PRMT6, ASN3, AT1G68340, TOC1, AT1G76878, AT2G18340, AT4G24330, ORP4B, AT4G11393, AtNug2, AT3G14170, AT2G24970, PDIL5-2, XIG, MHK, AT2G17630, AT3G24190, PHO1, CNGC3,
URE, AT4G08310, OHP, AT1G76550, AT4G10930, AT5G07970, AT2G05580, AT2G47010, AT1G05870, AT4G32820, AT3G25950, XIE, SWI3C, PIL6, LDL3, AT1G79720, PLDP2, MSRB7, scpl48, AT5G64790, AT1G25570, SRS3, AT5G20810, WOX14, XCP2,
AT1G01640, AT1G20770, AT4G25390, ENDO5, RLP36, ILR3, VAB2, ATHAL3B, SUVH6, AT4G08170, AT2G24800, AT2G22600, SUVR1, AT3G49601, AT5G43240, CAS1, DRM1, AT1G53710, AT5G13590, TRM18, AT4G02660, AT3G26490, MUB6, AT1G62421, AT2G05120,
AT5G16210, AT3G28370, AT5G45620, AT1G18660, AT4G39860, AT1G30925, LNO1, AT4G34550, AT4G15030, LCR36, NPGR1, ZIP3, AT2G23755, AT3G15910, AT4G39900, AT3G56870, AT2G29770, AT5G37430, AT1G58310, AT3G14830, CRF1, PDIL5-1, AT1G27890, RLK902, KIPK,
AT5G28480, IRX3, AT5G60710, TAF4, LCR39, AT4G19570, AT2G38330, AT2G43120, AT3G17100, ATL43, AT1G63960, ADNT1, AT1G71940, SR1, ABCG7, AT3G61610, CSD1, AT1G63205, AT5G23400, ATM1, SDT, GTG2, AK-LYS1, SIZ1, AT2G05765,
CYP89A3, EFS, SPA4, MYB56, MAA3, AT4G38310, AT2G07806, AT3G19430, AT4G21890, AT4G28775, AT2G35680, AT5G65250, AT1G70270, TRM3, AT2G46550, AT5G67000, AT5G01700, SULA, AT1G54870, PIF7, NRPB3, AT1G33340, AT1G73390, AT4G16970, AT3G46880,
PEI1, AT2G26090, STL2P, KAC2, AT4G25225, AT1G15350, AT1G55175, AT1G54850, AT1G77932, PPD6, AT5G47620, CYP81H1, AT3G03330, AT5G08505, AT5G18940, WRKY34, AT5G06730, TPR16, AT2G03860, PAP2, TET14, ACR12, TCH4, AT3G30727, AT1G04570,
NRS/ER, AT1G54355, AT2G03350, AT1G05894, AT3G26990, AT2G36730, AT3G51180, AT4G24730, AT1G35630, AT5G67050, PUM4, ALG10, AT3G05905, AT2G17050, AME3, AT4G13780, NFD6, AT4G12690, AT1G67920, AT1G26790, AT3G12510, AT2G14060, AT5G34860, AT5G23550, SEC15B,
CYCD2;1, AT4G25030, AT5G12930, AT2G28600, AT1G49960, MEF22, AT1G61610, TTL1, AT5G02650, AT4G12500, AT5G02870, AT1G10100, CIB22, BBX14, AT1G55280, AT2G03490, AT1G74390, AT3G03730, AT1G06760, AT2G27229, AT3G13580, RPS5, AT1G23037, AT3G42922, AT5G38020,
AT2G30990, AT3G24820, ULT2, AT3G51150, AT3G10260, AT1G77930, PUM9, AT1G24320, AT2G40925, AT1G71850, AT1G17090, AT3G23645, AT5G04520, AT5G18407, UBC5, AT1G54650, RHA1, SUR1, MGL, AT3G50200, PGIP1, AT3G52955, SAMTL, MUS81, AT4G28070,
RABA4E, AT2G39020, VPS11, NF-YC9, THI2.1, AT3G53590, NIK3, AT2G14520, TPS5, WSIP2, MIR172c, AT5G56220, TUA4, ENGase85B, AT3G16300, ELP2, AT2G31700, XPL1, AT2G19180, CDC5, AT1G12015, PRMT10, AT5G09890, SKOR, AT5G07380,
AT1G79740, AT3G57120, AT4G26870, FAH1, ARAC5, AT1G07650, AT5G41140, AT4G31030, emb1379, ATBET12, WRKY20, RIN2, AT3G09590, RPS4, NYE1, RPS9, AT3G19920, PAD2, AT2G17442, IMPA-4, AT1G69860, AT3G13510, AT1G55460, Kin3, AT3G46220,
mtACP3, AT5G62080, BBX21, AT1G52510, REV3, AT2G20320, AT5G43100, AT3G09890, AT2G28671, AT5G14520, AT3G05170, AT2G21220, CHX6B, MAC5A, AT2G17410, AT3G09020, AT1G64620, AT4G06599, AT5G35430, AT5G51140, AT4G30130, AT4G02750, AT2G13705, CHAL, KIN1,
PUP19, ENODL14, AT3G02065, AT5G41110, MIR171a, TBL36, CDC27a, AT4G02655, CPN20, AT1G64870, AT2G25482, ADSS, SFR2, AT5G35732, AT2G31625, AT2G26267, AT4G33145, AT5G63905, CDPK9, AT5G17930, FUS6, AT2G04490, AT1G11740, AT1G36730, CRY2,
AT4G31230, AT3G17290, PAT2, PHYA, AT5G37380, AT4G16770, ATM, AT1G29715, AT2G22070, AT3G63070, AT2G41410, AT3G23633, AT4G20115, AT3G26960, SNL6, AT2G43890, AT5G35912, TAFII21, CENP-C, AT5G57700, AT3G43540, Fh5, AT2G28085, AT2G44770, AT2G39670,
AT1G47520, AT1G61160, AT5G66180, AT4G38200, NOV, AT3G59415, APX5, AT5G45730, PEP, AT5G43710, HEN4, AT1G60690, AT2G27950, ETFALPHA, AT3G18860, AT1G49980, AT2G21850, TOP1BETA, AT3G01380, DOT2, DXR, AT5G08400, AT4G03250, GC5, AT3G56310,
AT1G26218, AT3G06240, ATS1, AT1G25422, DPBF2, NAKR2, LOX6, AT3G13150, AT2G33845, AT4G19760, CRF4, ATSAC1, AT1G08790, HD1, AT5G64030, AT1G20925, AT4G19550, AT3G05560, UCNL, CDSP32, AT2G05690, CAM2, AT5G28288, AT5G19420, MYB50,
AT1G61170, AT5G28894, AT4G19610, AT3G50340, AGL91, AT4G15790, AT5G60750, AT5G62576, SPL12, AT3G17900, AT5G28180, GL3, PP2A, EXP3, AT3G59880, AT3G02270, AT1G67720, AT2G07570, TIM17-3, CYP704A1, UGT74D1, AT4G18810, EMB2421, HFR1, AT5G13610,
AT5G66120, AT3G19200, PAP29, NET1B, AT4G11380, AT1G77040, RABH1e, MEE22, AT1G48280, AT1G67400, PLDP1, AT5G15550, AT5G16200, UTR3, GATA27, UBC9, AT2G45720, HESO1, AT5G01150, AT4G34310, AT3G53990, RPS10, EMB2786, BOR4, AT4G38780,
PRT6, AtCaN2, AT1G48950, AT4G06570, AT5G38210, NRPD2A, AT1G71950, AT4G08876, AT1G76450, AT5G46490, MK, MIR156a, AT4G33770, MIR778, AT1G62120, ABCB1, AT3G58960, COR15A, TOC64-V, AT4G32470, AT3G03360, ALB4, ACL5, AT1G56080, MIR406,
POLGAMMA2, AT1G61860, TRFL9, AT1G51910, AT5G58200, AT2G38630, AT2G07180, VHA-A1, AT1G01320, SWP, AT4G27875, CYP705A19, AT2G17850, MYB4R1, TBL14, ABCG20, GRIK1, AT3G27325, AT5G18633, AT3G49910, AT5G11420, AT4G20420, AT1G53040, SPIK, ERF8,
AT4G03220, AT3G14040, AT3G54240, FATB, AT4G34220, AT1G11110, CYS1, AT3G07568, AT1G78530, AT1G55045, AT1G54890, FOA1, AT1G52490, EDA16, AT1G27595, MAP65-1, CHR11, AT1G38149, GSL05, AT1G13340, AT5G02950, AT1G27750, AT5G05945, AT5G61300, AT2G21430,
AT3G28630, AT5G42620, ASHH3, ARD1, AT5G66470, EIN2, CYP708A2, TPLATE, RAD23B, AT4G39570, PD1, SEC, KEG, AT3G50370, AT1G32120, AT5G14770, APG9, AT1G80170, AT4G33945, AT5G66940, AT3G17850, AT1G09200, AT1G33970, AT5G47800, ORC3,
MYA2, ZIM, AT3G60920, AT5G25440, AT1G54530, AT1G13680, AT2G47250, AT1G27420, Hrd1B, AT3G17520, AT2G02835, AT4G17700, BSL3, AT2G24680, AT4G38490, CIP8, AT1G48268, FAR4, ABCG6, AT1G62130, bZIP, NOF1, MYB73, MIR771, CYP59,
OPT3, CAM8, MIR398b, AT2G04150, AT1G43245, AT3G16190, AT4G01810, CYP77A9, MOM, AT2G28980, AT4G04925, AT2G37370, AT1G72855, AT4G09970, AT3G31440, AT2G40316, WEB1, AT5G65850, AT3G13990, AT2G24040, AT5G35930, AT4G24200, AT2G06025, AT2G34360, AT3G07340,
AT1G08735, AT1G76920, SCPL19, AT1G22060, CBL7, AT2G45920, HCF244, AT4G16330, CLC-F, AT5G51730, AT4G09520, AT5G57181, AT5G49180, AT2G42940, DGL1, AT1G72030, AT3G62110, AT3G54460, AT1G31920, AT2G39870, AT3G57030, AT2G39782, U11/U12-31K, AT5G65500, MIR834,
AT2G45020, AT5G20220, AT5G42940, AT1G26680, AT4G15840, AT1G75370, AT4G13030, LRS1, AT2G47970, AT5G45116, FLA17, AT1G09794, GAUT6, AOAT2, AT1G73530, AT5G61370, ABCG43, AT3G30778, AT5G08390, ABCC8, AT1G05950, STI, TAF2, EPR1, AT3G12590,
AT5G48830, AT5G01660, AT5G08720, ZAR1, AT5G24970, AT1G44160, AT4G33230, AT3G13480, AT3G04330, AT3G14800, AT4G28900, AT3G06590, SPT16, AT4G01960, AT3G03290, AT3G50610, AT5G12240, TRFL1, AT3G04820, AT1G31730, GLT1, AT3G47490, CDC6, LAC3, AT1G12100,
AT2G46930, AT1G53260, AT4G01925, AT3G03920, SLK3, AT4G24820, AT2G20110, PP2-A7, HAC1, AT5G07940, AT1G53800, AT5G61240, AT5G61390, PIRL6, SDG25, AT5G52220, TBL15, AT1G60545, SDP1-LIKE, AT5G14560, AT5G15265, AT3G51050, AT5G21080, AT1G61000, AT4G33905,
AT5G65580, ERL1, AT2G38590, AUR3, AT3G20790, AT1G43660, AT4G28550, AT1G62840, AT1G32530, AGL46, AT3G23740, bZIP16, AT5G48340, AT2G24230, AT3G20260, AT1G14500, AT1G18265, AT3G07470, CYP705A23, AT3G06220, OTLD1, ABCG42, AOC3, HIP1, VPS46.2,
scpl21, bZIP4, AT1G77340, AT5G27550, AT1G10900, SCL8, ALA3, ATB' BETA, AT2G42290, AT2G29060, AT1G12590, AT1G33370, AT1G59406, FUT11, GLP5, AT2G24310, AT5G04910, FKD1, RLP38, NTRA, BGAL15, ABCB19, EDD1, AT1G33950, GAF1,
SDG16, AT1G72125, AT1G68570, AT3G51360, AT3G63290, XCT, MYB15, AT1G07400, ICK5, ArRABA1h, AT2G26340, AT3G43950, VRN2, BRD4, UBP25, PAP1, AT4G14805, AT5G06210, PDF1B, ABCG37, AT5G65650, AT3G08030, HOL3, AT4G16450, AT1G16320,
SUS4, AT2G36170, AT4G10750, TBL39, AT3G46930, HA3, AT2G31141, AT1G11370, AT4G28811, OBP4, HEME1, AT1G12850, OTP86, RABA1d, AT5G14500, AT5G64735, XTH33, TTN7, AT3G23660, AT5G01390, AT4G18060, HUB1, SWI2, AT1G57660, RDM1,
RUS4, AT5G12043, GSTF3, TPP2, AT3G52170, PKP-BETA1, MIR839, AT2G26680, HAG2, AT5G27650, PAP14, AT2G31150, AT5G27470, AK-HSDH II, HMA5, AT3G12260, AT3G18900, SUVH4, AT5G61530, AT1G30430, EER4, AT5G59480, RPN10, AT3G22540, AT5G50230,
AT3G53360, AT2G24470, AT2G36370, AT1G56700, NF-YA5, AT1G02020, AT4G22400, SYP61, AT2G20555, NFU5, AT5G59390, AT1G19397, AT1G16080, AT3G08810, PHB7, AT1G49015, AT1G29730, MYB33, AT3G28040, AT2G17695, AT1G51540, AT1G79150, POB1, CTR1, AT5G20580,
AIR9, emb2444, AT2G26800, TIM50, AT1G12120, AT1G02305, AT1G51290, NHL8, AT5G43560, AT4G14980, AT5G17680, AT4G38820, AT5G61400, AT1G06700, AT1G29640, D27, MAP65-8, MSH4, PHYD, AT5G65925, AT3G06620, AT1G06890, AT2G28605, MCCA, AMY3,
AUG3, AT2G38600, TET15, AT5G42010, AT3G02740, AT3G19240, LDA, LOS1, AT2G46535, AT4G39675, ORC4, AT2G10760, AT3G49310, AT4G29240, AT5G53010, AT2G28810, AT5G04550, AT1G26850, AT5G56850, AT1G24360, XK-1, ORP4C, AT1G50800, AT1G75670, AT1G08710,
AT5G16680, DME, AT1G16916, GYRB3, SCN1, AT5G17010, AT3G10585, AT1G59660, AT1G72250, ZIFL1, AT4G08151, AT1G74730, COB, AT1G15730, AT3G18145, AT3G57570, AT1G17400, CYP715A1, AT3G22020, PHB2, AT4G31170, alpha-ADR, AT1G03440, UPL5, SNC1,
GIP1, AT3G13000, AT5G58110, AT1G29465, AT1G32740, RAC10, DFB, AT3G51950, RLP1, TRM5, CLE19, RBL14, AT5G01715, AT3G24730, Z-ISO, AT5G54520, KIN11, AT5G52940, AT2G15590, GMD1, AT2G36980, SUT2, CPUORF7, AT1G27921, AT2G17930,
AT4G28400, AT4G14368, AT3G30183, AT2G13180, AT1G72540, PUT4, AT4G29980, AT3G12685, cwINV4, ATG6, RAT5, AT2G23330, AT1G66210, AT2G15880, CYCB2;4, RFO1, AT3G52640, CPC, UBC19, AT3G53402, MIR837, MSH1, ML3, AT2G38365, PBB2,
AT1G22610, AT4G07390, MRL1, AT2G16080, AT5G23510, AT5G63960, AT1G30660, AT1G63490, NPSN13, c-NAD-MDH3, AT1G67120, IQD25, AT2G19120, AT1G77810, AT1G32730, AT3G03500, ACA1, AT3G19480, AT1G24733, MEE51, AT5G23340, WAVE5, AT1G04480, HAP8, PSKR2,
AT3G18800, GA2OX4, COBL11, CYP71B25, AT3G58020, CLF, AT2G28140, AT3G03870, TRM21, AT2G18162, AT4G36105, BRIZ2, AT4G31010, FWA, AT4G33890, MLO13, AT3G11370, AT5G41280, AT5G13400, AT1G60730, AT1G01760, AIL5, AT1G13970, AT1G80780, AT5G22580,
AT3G22937, POLA2, CYP71, E13L3, AT4G09940, AT4G18310, AT5G17150, AT1G55964, UGD1, CCR2, SWN, CAND1, AT4G20930, AT2G37690, RHS19, SD3, HSC70-1, GAUT12, LIS, AT3G43291, MYB109, NDL1, NAC058, CLE40, AT5G38850,
CARAB-AK-LYS, NET4A, AT2G34270, WCRKC2, AT5G58510, RGP4, AGAL2, AT3G02480, ATCHR12, AT1G55915, AT1G50020, CYP76C4, AT1G53430, AT4G17140, AT5G04920, AT1G16550, AT2G04860, PYR4, AT3G46370, AT3G13440, SCRL14, PMEAMT, AT3G24180, AT1G18420, AT1G67105,
AT5G05210, YSL8, AT1G04840, AT3G13560, AT3G61980, AT5G65950, ABF3, AT4G26790, AT2G22805, PHL1, AT3G04997, MAP65-2, SCL13, MEE15, AT1G31790, AT5G10160, emb1579, AT5G47490, ML1, AT2G40620, MSR2, AT3G09670, DWF5, AT1G32415, HSP17.4,
ARI8, VEL3, AT2G15240, RSH2, GLY3, AT5G48310, AT1G14390, AT5G36200, AT3G58430, AT5G11425, DFD, AT4G08690, AT1G42480, AT1G77122, FNR1, QWRF8, AT5G57950, WNK10, AT5G20840, AT1G67300, AT5G23380, AT1G76220, emb1507, AT4G28650, AT1G07280,
AT1G17790, CTF7, AT2G26135, FTSH11, AT3G05425, AT4G01280, AT1G29600, AT4G15420, AT2G21560, AT3G19800, AT1G63470, GXM3, MCM4, AT5G22210, AL6, ARPC3, CSLD3, MFP1, AT5G38010, AT5G23910, AT5G04810, AT2G45100, TRB2, AT3G01513, AT3G58880,
AT1G20540, MUG7, EXPA15, SURF1, AT1G23830, AT3G14890, AT3G50150, AT1G53345, AT2G39430, AOP1, AT2G07240, CLV3, SOT12, RBR1, PTAC15, AT3G30715, AT3G15870, AT1G77540, AT2G39260, AT2G06950, HA4, AT1G73040, AT5G48540, SPP, AT3G21540,
TSK, FBH3, AT5G62550, AT1G66920, STY17, AT3G48380, AT1G60995, AT5G45060, SEOa, AT4G34950, AT5G51260, pEARLI4, WAKL7, MYB101, PLP8, AT3G55410, ARI1, AT5G49770, VPS24.1, UVH3, AT2G34670, ZPR2, AT2G30690, AT3G32043, MAKR2,
AT3G22980, AT4G20920, NGA1, CYCT1;3, CEF, AT4G00750, AT4G39420, AT5G26160, ICU2, FTIP1, RLK1, AT1G68980, AT5G17910, EDA18, AT2G39851, AT5G09430, AT1G02420, BEH3, AT5G58450, AT1G12672, AT2G26810, CYP722A1, AT5G12360, AT3G46450, AT5G22340,
GDU1, AT2G01600, AT1G23840, RPN8A, D-CDES, POK1, AT3G03130, UBA1, ACO2, AT1G61150, AT3G24332, ETG1, AT1G63610, AT1G07120, AT5G58540, ACR7, HCF243, AT2G02830, AT2G33170, COAD, CFM3B, HB5, TOPP1, AT5G54375, WAKL2,
AT5G22840, AT4G18465, HXK3, AT1G69430, AT3G56760, AT1G74860, ZIP4, CBP20, CYP81G1, APY1, AT3G47070, AT2G46915, PGL1, NUP155, AT1G12800, AT3G49990, AT2G45300, AT5G42880, AT3G43180, AT4G29770, PLC2, NRPB6A, AT2G13542, AT5G63460, AT5G08430,
AT2G42835, AT5G28920, ACA9, AT5G61990, AT5G59110, AT2G04480, AT1G72960, FdC2, PRP40B, AT2G40113, AT4G27090, AT3G17770, EDA40, AT1G45236, AT2G32730, AT3G03930, AT1G13930, SCPL12, AT1G29700, IQD22, FEY, AT3G06750, OPT8, AT3G15710, AT3G03852,
AT5G13470, AT5G08220, PIRL3, AT5G63350, AT2G27180, EID1, AT1G50130, IRX1, AT2G18770, EXO70G2, AT4G28840, EMB2756, BCAT3, AT5G15670, RECA3, AT2G31580, CPL1, AT1G15060, COL9, AT4G38100, AT3G44370, AT1G19170, RUL1, AT5G01210, AT2G19220,
AT2G25740, CPK17, TGA9, AT1G47900, AT1G13200, scpl29, AT5G57126, AT3G58165, AT2G04770, POK2, MSL10, BRG1, ACR1, EC1.1, UVR8, AT4G19191, AT4G13720, AT1G11380, AT2G40910, AT2G32360, EXPA4, BSL2, PSBP-1, PTR1, AT5G36930,
ERF14, AT5G19300, MTO3, AT1G50450, AT3G26070, AT1G56120, GATA11, AT4G14620, AT3G62070, PEPKR2, AT4G08145, AT5G35950, AT5G61865, DIM1B, AT1G26590, KCS4, AT5G64230, NRPB12, BPM1, AT1G21560, AT4G19985, AT1G78500, WLIM2a, AT3G56200, AT3G56220,
AT5G22490, DAR3, PHT4;5, AT4G26670, AT3G42200, TMM, IDD11, AT2G36350, AT2G44210, AT5G14130, IAA32, HSP21, AT5G37860, Rap2.6L, AT4G28200, KCO1, AT4G38080, JAR1, AT1G75140, AT3G54130, AT4G02610, AT3G05060, AT3G09010, AT5G08650, AT4G38250
